Organism: Canis lupus familiaris
Source: Gene Ontology annotations
Aspect: molecular function
Evidence codes: IBA biological aspect of ancestor; IEA electronic annotation

Genes annotated directly (2):
- NAGK: enables, IEA; IBA
- A0A8I3PCS4: enables, IEA; IBA

GO term: N-acetylglucosamine kinase activity
Catalysis of the reaction: N-acetyl-D-glucosamine + ATP = N-acetyl-D-glucosamine 6-phosphate + ADP + H+.
Identifier: GO:0045127
Parent terms: is a carbohydrate kinase activity
